Organism: Homo sapiens
Source: RegNetwork

Targets (12):
PCM1, GCSH, TP53, TADA3, KXD1, MCM6, VIM, CEP126, EP300, HAP1, BARD1, NAV2

Regulator: ING5 (inhibitor of growth family member 5)
